phallus
Drosophila melanogaster, Alliance of Genome Resources curated wild-type expression

The main part of the male genitalia used for intromission. The distal portion, through which the male ejaculates, is the aedeagus. The basal portion consists of a pair of bifurcate processes called postgonites and the aedeagal sheath.

Identifier: FBbt:00004850
Parent terms: is a phallic sclerite
Child terms with annotated genes: aedeagus (1)

Genes expressed here (1):
- fru (fruitless): (adult stage, in situ reporter) PMID:15211467

Further genes annotated to more specific terms (1):
NaCP60E
